Organism: Homo sapiens
Source: ChEA3 tissue library, other lower GI
Content: genes co-expressed with the factor in samples of this tissue

Co-expressed genes (300):
POLDIP2, ABHD16A, PCBP2, RP11-250H24.2, XXBAC-BPG181B23.6, RPS9P1, STRIP1, VPS11, FAM27B, NEURL4, RP11-274B21.12, SULT1A3, RP11-141C7.2, PFN1P9, AC090958.5, MYADML2, KRT89P, AC010642.2, RP11-723O4.3, FIGNL2, AC213203.1, IFNWP19, MYH1, NBPF4, MALL,
RP11-141C7.5, PFN1P3, AC073464.7, PIK3R6, CPLX3, ZBTB45P1, TRGV4, RP11-123K3.4, NBPF6, TMEM238L, PTMAP4, RP11-690I21.3, CEACAM20, RP11-69H7.2, ENPP7P7, TRBV27, ALX3, CYP4F23P, FBP2, ENPP7P3, RP11-505K9.4, MOXD2P, HMGN2P47, NUP210P3, CTXN2,
RP3-465N24.5, LILRP2, ST3GAL1P1, RBMY2TP, GS1-600G8.4, RP11-343C2.9, ANTXRLP1, ANTXRL, SLC25A24P1, FAM187B2P, VENTXP6, RBMY2EP, AC027682.1, TRGV3, RP11-481L19.3, PFN1P6, AC096579.13, ZBTB32, RP11-586K12.13, OR10Y1P, RP11-15B24.3, AKR1C8, AC093724.2, AC025263.3, RP11-77K12.5,
PRAC2, NBPF7P, PPP1R2P1, SPDYE18, API5P2, RP11-481L19.2, RPL23AP1, PTCHD3P1, RP11-440I14.4, GPR79P, HSFY2, TMEM247, AC007228.8, CH17-478G19.2, RP11-157L3.6, PFN1P4, BMS1P7, PDZK1P1, SERPINA15P, C5orf67, RP11-529I21.2, TRBV11-1, TRGV1, OR5BA1P, CYP4F25P,
PKD1L3, TLX1, AC130709.1, NIPA2P1, RP11-392E22.5, RP11-474N8.9, RAB44, IGKJ2, RP11-23J9.6, RP11-1223D19.2, OR8B1P, RP11-478C6.2, SLC6A21P, MT1CP, SEC16B, LRRC77P, RP11-84A14.6, RP11-403I13.9, RP11-12A20.13, ENPP7P2, PDXDC1, FAM74A3, ALPP, RP13-210D15.9, NBPF5P,
LY6L, RP11-12A20.11, BMS1P21, FAM25G, PHB1P8, FAM25A, RP11-64D22.5, RP5-1059H15.1, FADS2B, RP4-614O4.11, RP11-741G21.1, RP1-172N19.1, ATXN3L, RP11-96C23.11, NME2P1, AC114737.3, RP11-885B4.2, R3HDML, RP11-100G15.12, TRGV5, RP5-875O13.7, DNMT3L, AC005779.2, RP11-454P7.3, BP-2171C21.2,
HCG22, RP11-508N22.9, XX-FW81066F1.2, FOXD3, ACTN3, SIGLEC17P, RP11-382B18.5, HMGN2P20, CTD-2134P3.2, OR5BT1P, AP003419.11, HNRNPA1P33, SLC25A24P2, CTD-2547E10.6, RP11-536C10.20, MRPS6P2, RP11-368M16.7, RP11-23J9.3, XKR7, AP005242.1, RP11-402G3.5, CDRT15P1, BTG1P1, GREP1, AC055876.1,
RP11-345F18.1, GS1-259H13.13, UBE2L2, PAGE5, HMGN2P28, DEFB109B, SPTLC1P1, OR5BK1P, GLUD1P6, RP11-404P21.9, RP11-433C9.3, TRGV2, RP11-58C22.1, C20orf204, KRTAP5-2, ABCB1, RPL12P14, IGKC, RP11-403I13.4, AC243587.1, HMGN2P5, RP11-403P17.5, AF213884.1, IMPA1P1, RP5-937E21.8,
ENPP7P4, PGBD4P3, CTC-295J13.3, HNRNPA1P7, CTC-250P20.2, BMS1P3, SNX18P2, AP002884.2, NKX2-2, RP11-495P10.9, RP11-756A22.7, CCDC179, MYH2, AL365273.1, CPSF1P1, SIGLEC6, IDSP1, RP11-214K3.25, OR2U1P, SNX18P26, IL9R, PFN1P10, HNRNPA1P9, RP11-193F5.4, RPS21P4,
CDRT15, HCG27, FMO2, SVIL2P, TRBV11-3, IL36RN, RP11-40F6.1, AP1B1P1, UOX, CSPG4P13, MT1DP, CRHBP, H2BP2, PPP2R2D, FAM238A, OR8T1P, SMIM2, RPL23AP18, CTC-479C5.6, CCDC196, PCBP2P1, RP11-83J16.3, FLVCR2, MGAM2, PGAM2,
RP11-403F21.4, MED28P7, RFPL1, PARP4P3, RP11-262H14.11, RPL23AP51, RP11-903H12.5, BEND3P3, HMGN2P27, RP11-576N17.3, RP11-212P7.1, HNRNPA1P62, RP11-98L12.2, RP11-236F9.2, RP11-303G3.6, AF011889.5, CYP4A26P, IGHVII-44-2, HNRNPA1P17, GOLGA7B, SKOR1, AGAP13P, RP11-23J9.7, DEFB131A, NBPF22P,
OOSP1, CHRNB2, DEFB109D, RP5-875O13.6, NLRP3P1, SIGLEC22P, LMAN1L, AC010547.9, RP11-1281K21.2, IGHE, PINK1, OR2A1, MICE, RP11-72I2.1, HMGN2P35, ACKR5, CALR4P, PRSS51, OR52V1P, HNRNPA3P7, GOLGA8M, AC005838.2, IFITM4P, RP11-119J18.1, RP11-34H11.3

Transcription factor: E2F4 (E2F transcription factor 4)
